farmer's lung
Rattus norvegicus, Alliance of Genome Resources disease annotations

An extrinsic allergic alveolitis which is induced by the inhalation of spores (Aspergillus sp and thermophilic actinomycetes) in dust from moldy hay or straw. It is characterized by sudden onset, fever, cough, expectoration, and breathlessness.

Identifier: DOID:14453
Synonyms: farmer's lungs; farmer lung; farmers lung
Parent terms: is a extrinsic allergic alveolitis; is a Agricultural Workers' Diseases
Evidence codes: IEA electronic annotation

Associated genes (1):
- Tnf (tumor necrosis factor): implicated via orthology, IEA based on TNF (Hsa)
